Phenotype: absent phrenic nerve
Species: Mus musculus
Database: Mouse Genome Informatics, Mammalian Phenotype annotations of single-gene genotypes
Description: absence of the motor, sensory and sympathetic neuron axons that project to the diaphragm and other tissues
Identifier: MP:0001079
Synonyms: absence of phrenic nerve
Parent terms: is a abnormal phrenic nerve morphology

Genes whose perturbation gives this phenotype (1):
- Slc5a3 (solute carrier family 5 (inositol transporters), member 3): Slc5a3<tm1Skc>/Slc5a3<tm1Skc> PMID:16174787
